Organism: Homo sapiens
Source: miEAA, miRPathDB GO Biological process mature

microRNAs (4):
hsa-miR-203a-3p, hsa-miR-23a-3p, hsa-miR-23b-3p, hsa-miR-4666a-3p

microRNA set: positive regulation of osteoclast differentiation
